Organism: Macaca mulatta
Source: Gene Ontology annotations
Aspect: biological process
Evidence codes: IBA biological aspect of ancestor; IEA electronic annotation

Genes annotated directly (1):
- UROS: involved in, IBA; IEA

GO term: uroporphyrinogen III biosynthetic process
The chemical reactions and pathways resulting in the formation of uroporphyrinogen III.
Identifier: GO:0006780
Synonyms: uroporphyrinogen III anabolism; uroporphyrinogen III biosynthesis; uroporphyrinogen III formation; uroporphyrinogen III synthesis
Parent terms: is a porphyrin-containing compound biosynthetic process; is a carboxylic acid biosynthetic process; is a uroporphyrinogen III metabolic process
